chiasma assembly
Danio rerio, Gene Ontology annotations

The cell cycle process in which a connection between chromatids assembles, indicating where an exchange of homologous segments has taken place by the crossing-over of non-sister chromatids.

Identifier: GO:0051026
Parent terms: is a cellular component assembly; is a meiotic cell cycle process; part of homologous chromosome pairing at meiosis; part of reciprocal meiotic recombination
Aspect: biological process
Evidence codes: IBA biological aspect of ancestor; IMP mutant phenotype

Genes annotated directly (3):
- sycp1 (synaptonemal complex protein 1): involved in, IBA
- mlh1 (mutL homolog 1, colon cancer, nonpolyposis type 2 (E. coli)): acts upstream of or within, IMP PMID:17237513
- msh5 (mutS homolog 5): involved in, IBA
